Organism: Caenorhabditis elegans
Source: Alliance of Genome Resources disease annotations
Evidence codes: IEA electronic annotation

Associated genes (1):
- let-2 (Collagen alpha-2(IV) chain): implicated via orthology, IEA based on COL4A6 (Hsa)

Disease: X-linked deafness 6
An X-linked nonsyndromic deafness characterized by severe bilateral sensorineural hearing loss with cochlear malformation in males and mild to moderate hearing loss in females with later onset that has material basis in mutation in the COL4A6 gene on chromosome Xq22.3.
Identifier: DOID:0111740
Synonyms: COL4A6-RELATED CONDITION; DEAFNESS, X-LINKED 6; DFNX6; HEARING LOSS, X-LINKED 6
Parent terms: is a X-linked nonsyndromic deafness
